BL7536 (EEA1)
Homo sapiens, Harmonizome dataset NURSA Protein Complexes

Set type: protein complex
Association: protein-protein complex associations by identification of protein in complex recovered using IP-MS
Measurement: protein complex by immuno-precipitation followed by mass spectrometry

Genes (68):
- ALYREF (Aly/REF export factor)
- API5 (apoptosis inhibitor 5)
- CDC5L (cell division cycle 5 like)
- CPSF6 (cleavage and polyadenylation specific factor 6)
- CPSF7 (cleavage and polyadenylation specific factor 7)
- CSTA (cystatin A)
- DCD (dermcidin)
- DDX17 (DEAD-box helicase 17)
- DDX39A (DExD-box helicase 39A)
- DDX5 (DEAD-box helicase 5)
- EEA1 (early endosome antigen 1)
- EEF1A1 (eukaryotic translation elongation factor 1 alpha 1)
- EEF1A2 (eukaryotic translation elongation factor 1 alpha 2)
- EEF1G (eukaryotic translation elongation factor 1 gamma)
- EIF2S1 (eukaryotic translation initiation factor 2 subunit alpha)
- EIF4A2 (eukaryotic translation initiation factor 4A2)
- FKBP15 (FKBP prolyl isomerase family member 15)
- HNRNPH1 (heterogeneous nuclear ribonucleoprotein H1)
- HNRNPK (heterogeneous nuclear ribonucleoprotein K)
- HNRNPU (heterogeneous nuclear ribonucleoprotein U)
- HSP90AA1 (heat shock protein 90 alpha family class A member 1)
- HSP90AB1 (heat shock protein 90 alpha family class B member 1)
- HSPA1B (heat shock protein family A (Hsp70) member 1B)
- HSPA2 (heat shock protein family A (Hsp70) member 2)
- HSPA5 (heat shock protein family A (Hsp70) member 5)
- HSPA6 (heat shock protein family A (Hsp70) member 6)
- HSPA8 (heat shock protein family A (Hsp70) member 8)
- ICAM5 (intercellular adhesion molecule 5)
- LEKR1 (leucine, glutamate and lysine rich 1)
- LMNA (lamin A/C)
- MAD1L1 (mitotic arrest deficient 1 like 1)
- MATR3 (matrin 3)
- MTCL1 (microtubule crosslinking factor 1)
- MYH9 (myosin heavy chain 9)
- NUCLEOLIN (nucleolin multifunctional protein)
- NUDT21 (nudix hydrolase 21)
- NUMA1 (nuclear mitotic apparatus protein 1)
- PARP1 (poly(ADP-ribose) polymerase 1)
- PCBP1 (poly(rC) binding protein 1)
- PCBP2 (poly(rC) binding protein 2)
- PCBP3 (poly(rC) binding protein 3)
- POLDIP3 (DNA polymerase delta interacting protein 3)
- POLR1C (RNA polymerase I and III subunit C)
- POLR1G (RNA polymerase I subunit G)
- PTBP1 (polypyrimidine tract binding protein 1)
- RBBP7 (RB binding protein 7, chromatin remodeling factor)
- RFC4 (replication factor C subunit 4)
- RFC5 (replication factor C subunit 5)
- RGS11 (regulator of G protein signaling 11)
- RPL11 (ribosomal protein L11)
- RPL14 (ribosomal protein L14)
- RUVBL2 (RuvB like AAA ATPase 2)
- SMARCE1 (SWI/SNF related BAF chromatin remodeling complex subunit E1)
- SRRM2 (serine/arginine repetitive matrix 2)
- TBCEL (tubulin folding cofactor E like)
- TOP2A (DNA topoisomerase II alpha)
- TUBA1C (tubulin alpha 1c)
- TUBA3E (tubulin alpha 3e)
- TUBB (tubulin beta class I)
- TUBB2A (tubulin beta 2A class IIa)
- TUBB4B (tubulin beta 4B class IVb)
- TUBB6 (tubulin beta 6 class V)
- U2AF1 (U2 small nuclear RNA auxiliary factor 1)
- UBP1 (upstream binding protein 1)
- UPF1 (UPF1 RNA helicase and ATPase)
- VIM (vimentin)
- XPO1 (exportin 1)
- ZNF135 (zinc finger protein 135)
